# positive regulation of deacetylase activity (GO:0090045)

Organism: Rattus norvegicus
Source: miEAA, GO Annotations indirect mature

microRNAs (1):
rno-miR-350
